Organism: Homo sapiens
Source: Human Phenotype Ontology gene annotations

Genes with this phenotype in their diseases (26):
- ADA2: Diamond-Blackfan anemia (ORPHA:124, very frequent)
- GATA1 (GATA binding protein 1): Diamond-Blackfan anemia (ORPHA:124, very frequent)
- HEATR3 (HEAT repeat containing 3): Diamond-Blackfan anemia (ORPHA:124, very frequent)
- RPL11 (ribosomal protein L11): Diamond-Blackfan anemia (ORPHA:124, very frequent)
- RPL15 (ribosomal protein L15): Diamond-Blackfan anemia (ORPHA:124, very frequent); Diamond-Blackfan anemia 12 (OMIM:615550, 1/1)
- RPL18 (ribosomal protein L18): Diamond-Blackfan anemia (ORPHA:124, very frequent)
- RPL26 (ribosomal protein L26): Diamond-Blackfan anemia (ORPHA:124, very frequent)
- RPL27 (ribosomal protein L27): Diamond-Blackfan anemia (ORPHA:124, very frequent)
- RPL31 (ribosomal protein L31): Diamond-Blackfan anemia (ORPHA:124, very frequent)
- RPL35 (ribosomal protein L35): Diamond-Blackfan anemia (ORPHA:124, very frequent)
- RPL35A (ribosomal protein L35a): Diamond-Blackfan anemia (ORPHA:124, very frequent)
- RPL5 (ribosomal protein L5): Diamond-Blackfan anemia (ORPHA:124, very frequent)
- RPL8 (ribosomal protein L8): Diamond-Blackfan anemia (ORPHA:124, very frequent)
- RPL9 (ribosomal protein L9): Diamond-Blackfan anemia (ORPHA:124, very frequent)
- RPS10 (ribosomal protein S10): Diamond-Blackfan anemia (ORPHA:124, very frequent)
- RPS15A (ribosomal protein S15a): Diamond-Blackfan anemia (ORPHA:124, very frequent)
- RPS17 (ribosomal protein S17): Diamond-Blackfan anemia (ORPHA:124, very frequent)
- RPS19 (ribosomal protein S19): Diamond-Blackfan anemia (ORPHA:124, very frequent); Diamond-Blackfan anemia 1 (OMIM:105650, 8/9)
- RPS20 (ribosomal protein S20): Diamond-Blackfan anemia (ORPHA:124, very frequent)
- RPS24 (ribosomal protein S24): Diamond-Blackfan anemia (ORPHA:124, very frequent); Diamond-Blackfan anemia 3 (OMIM:610629, 10/10)
- RPS26 (ribosomal protein S26): Diamond-Blackfan anemia (ORPHA:124, very frequent)
- RPS27 (ribosomal protein S27): Diamond-Blackfan anemia (ORPHA:124, very frequent)
- RPS28 (ribosomal protein S28): Diamond-Blackfan anemia (ORPHA:124, very frequent)
- RPS29 (ribosomal protein S29): Diamond-Blackfan anemia (ORPHA:124, very frequent); Diamond-Blackfan anemia 13 (OMIM:615909)
- RPS7 (ribosomal protein S7): Diamond-Blackfan anemia (ORPHA:124, very frequent)
- TSR2 (TSR2 ribosome maturation factor): Diamond-Blackfan anemia (ORPHA:124, very frequent); Diamond-Blackfan anemia 14 with mandibulofacial dysostosis (OMIM:300946)

Phenotype: Elevated red cell adenosine deaminase activity
Increase in the level of adenosine deaminase (ADA), an enzyme involved in purine metabolism, within erythrocytes. ADA is involved in the catabolism of adenosine.
Identifier: HP:0030270
Parent terms: is a Abnormal erythrocyte adenosine deaminase activity
